Organism: Homo sapiens
Source: Harmonizome dataset Pathway Commons Protein-Protein Interactions
Set type: interacting protein
Association: protein-protein associations from low-throughput or high-throughput protein-protein interaction data
Measurement: association by data aggregation

Genes (7):
- GRK2 (G protein-coupled receptor kinase 2)
- IL6 (interleukin 6)
- UBC (ubiquitin C)
- PRKG1 (protein kinase cGMP-dependent 1)
- PRKCA (protein kinase C alpha)
- PRKACA (protein kinase cAMP-activated catalytic subunit alpha)
- CAMK2A (calcium/calmodulin dependent protein kinase II alpha)

Set: HRH1
histamine receptor H1. Histamine is a ubiquitous messenger molecule released from mast cells, enterochromaffin-like cells, and neurons. Its various actions are mediated by histamine receptors H1, H2, H3 and H4. The protein encoded by this gene is an integral membrane protein and belongs to the G protein-coupled receptor superfamily. It mediates the contraction of smooth muscles, the increase in capillary permeability due to contraction of terminal venules, the release of catecholamine from adrenal medulla, and neurotransmission in the central nervous system. It has been associated with multiple processes, including memory and learning, circadian rhythm, and thermoregulation. It is also known to contribute to the pathophysiology of allergic diseases such as atopic dermatitis, asthma, anaphylaxis and allergic rhinitis. Multiple alternatively spliced variants, encoding the same protein, have been identified. [provided by RefSeq, Jan 2015] (NCBI Entrez Gene Database, 3269)
Link: http://www.ncbi.nlm.nih.gov/gene/3269
